metanephric glomerular mesangium development
Bos taurus, Gene Ontology annotations

The process whose specific outcome is the progression of the metanephric glomerular mesangium over time, from its formation to the mature structure. The metanephric glomerular mesangium is the thin membrane connective tissue composed of mesangial cells in the metanephros, which helps to support the capillary loops in a renal glomerulus.

Identifier: GO:0072223
Parent terms: is a glomerular mesangium development; part of metanephric glomerulus vasculature development
Child terms with annotated genes: metanephric glomerular mesangial cell differentiation (1); metanephric glomerular mesangial cell proliferation involved in metanephros development (1)
Aspect: biological process
Evidence codes: IEA electronic annotation

Genes annotated directly (1):
- PDGFRB (platelet derived growth factor receptor beta): involved in, IEA

Further genes annotated to more specific terms (1):
- CD34 (CD34 molecule)
